Gene class: Elevated expression in choroid plexus epithelial cell (brain cell type) (part 2 of 2)
Species: Homo sapiens
Database: Human Protein Atlas

Genes, continued:
- LEPR: (group enriched, 132.0 nCPM)
- LGALS12: (cell type enhanced, 1.2 nCPM)
- LGI1: (cell type enhanced, 441.1 nCPM)
- LIF: (cell type enhanced, 1.6 nCPM)
- LIMK2: (cell type enhanced, 110.1 nCPM)
- LIPH: (group enriched, 50.4 nCPM)
- LLGL2: (cell type enhanced, 46.1 nCPM)
- LMX1A: (cell type enriched, 452.3 nCPM)
- LNX2: (cell type enhanced, 139.3 nCPM)
- LOXL1: (group enriched, 120.7 nCPM)
- LPIN3 (lipin 3): (cell type enhanced, 22.6 nCPM)
- LRAT: (group enriched, 85.1 nCPM)
- LRP5: (cell type enhanced, 61.2 nCPM)
- LRRC43: (cell type enhanced, 21.1 nCPM)
- LRRC52: (cell type enhanced, 1.7 nCPM)
- LRRC74B (leucine rich repeat containing 74B): (group enriched, 79.3 nCPM)
- LRRC9: (group enriched, 350.5 nCPM)
- LRRIQ1: (group enriched, 556.5 nCPM)
- LYPD3: (cell type enhanced, 2.6 nCPM)
- MAB21L2: (group enriched, 11.3 nCPM)
- MAFA: (cell type enhanced, 2.8 nCPM)
- MAFK (MAF bZIP transcription factor K): (cell type enhanced, 49.5 nCPM)
- MAP3K15: (cell type enriched, 213.4 nCPM)
- MAPK15 (mitogen-activated protein kinase 15): (group enriched, 99.7 nCPM)
- MARCHF10: (group enriched, 60.3 nCPM)
- MARVELD2: (cell type enhanced, 20.8 nCPM)
- MARVELD3: (cell type enhanced, 9.2 nCPM)
- MAT1A: (cell type enhanced, 4.5 nCPM)
- MCOLN3: (cell type enhanced, 20.1 nCPM)
- MDFIC: (cell type enhanced, 402.2 nCPM)
- ME2: (cell type enhanced, 405.4 nCPM)
- MED12L (mediator complex subunit 12L): (cell type enhanced, 1326.0 nCPM)
- MELTF: (cell type enhanced, 38.4 nCPM)
- MET: (cell type enhanced, 64.5 nCPM)
- METTL24: (cell type enhanced, 159.5 nCPM)
- MFAP3L: (cell type enhanced, 219.7 nCPM)
- MFRP: (cell type enriched, 18.5 nCPM)
- MGAM2 (maltase-glucoamylase 2 (putative)): (cell type enhanced, 4.2 nCPM)
- MITF: (cell type enhanced, 511.7 nCPM)
- MLANA: (cell type enriched, 31.2 nCPM)
- MMP14: (cell type enhanced, 59.8 nCPM)
- MOB1B (MOB kinase activator 1B): (cell type enhanced, 372.1 nCPM)
- MORN3: (group enriched, 25.8 nCPM)
- MOSPD1: (cell type enhanced, 69.2 nCPM)
- MRLN: (group enriched, 13.0 nCPM)
- MS4A8: (cell type enhanced, 9.8 nCPM)
- MSGN1: (cell type enhanced, 1.1 nCPM)
- MSI1: (cell type enhanced, 62.3 nCPM)
- MSI2: (cell type enhanced, 2100.8 nCPM)
- MSX1: (cell type enhanced, 149.4 nCPM)
- MT-ND6: (cell type enhanced, 31.6 nCPM)
- MT1H (metallothionein 1H): (group enriched, 3.4 nCPM)
- MTARC2: (cell type enhanced, 217.5 nCPM)
- MYO10: (cell type enhanced, 379.0 nCPM)
- MYO1H: (cell type enhanced, 12.1 nCPM)
- MYO5C: (cell type enhanced, 178.9 nCPM)
- MYO7A: (group enriched, 59.9 nCPM)
- MYOF: (cell type enhanced, 346.6 nCPM)
- NARS2: (cell type enhanced, 289.0 nCPM)
- NDNF: (cell type enhanced, 70.0 nCPM)
- NEDD1: (cell type enhanced, 75.2 nCPM)
- NEK11: (group enriched, 699.1 nCPM)
- NET1: (group enriched, 218.3 nCPM)
- NFATC2: (cell type enhanced, 316.6 nCPM)
- NFE2: (group enriched, 2.6 nCPM)
- NHSL1: (cell type enhanced, 518.0 nCPM)
- NHSL2: (cell type enhanced, 668.4 nCPM)
- NHSL3: (cell type enhanced, 78.0 nCPM)
- NID2: (cell type enhanced, 86.6 nCPM)
- NMNAT1: (cell type enhanced, 77.1 nCPM)
- NPC2: (cell type enhanced, 118.0 nCPM)
- NPHS2: (cell type enhanced, 2.2 nCPM)
- NPR3: (cell type enhanced, 13.1 nCPM)
- NQO1: (cell type enhanced, 38.8 nCPM)
- NR2E1: (group enriched, 7.4 nCPM)
- NSUN7: (cell type enhanced, 93.0 nCPM)
- NT5DC1: (group enriched, 1621.6 nCPM)
- NUDT7: (cell type enhanced, 42.7 nCPM)
- NUP62CL: (group enriched, 21.6 nCPM)
- NWD1: (cell type enriched, 1691.2 nCPM)
- NXNL1: (cell type enriched, 34.2 nCPM)
- NYX (nyctalopin): (cell type enriched, 12.4 nCPM)
- OBSCN: (cell type enhanced, 133.0 nCPM)
- OCA2: (cell type enriched, 739.3 nCPM)
- OCLN: (group enriched, 59.7 nCPM)
- ODAD1: (group enriched, 126.7 nCPM)
- ODAD2: (group enriched, 188.9 nCPM)
- ODAD3: (group enriched, 39.1 nCPM)
- ODAD4: (group enriched, 66.8 nCPM)
- OLFML1: (group enriched, 8.6 nCPM)
- ORAI1: (cell type enhanced, 18.1 nCPM)
- OTX1: (cell type enhanced, 7.1 nCPM)
- OTX2: (group enriched, 337.2 nCPM)
- OXER1: (cell type enhanced, 2.4 nCPM)
- PABIR3: (cell type enhanced, 92.5 nCPM)
- PALMD: (cell type enhanced, 346.2 nCPM)
- PALS1: (cell type enhanced, 268.1 nCPM)
- PARD6B: (cell type enhanced, 91.4 nCPM)
- PBXIP1: (cell type enhanced, 108.0 nCPM)
- PCARE: (cell type enhanced, 2.4 nCPM)
- PCBD2: (cell type enhanced, 135.9 nCPM)
- PCP4: (cell type enhanced, 395.4 nCPM)
- PCYT1B: (cell type enhanced, 109.1 nCPM)
- PDK4: (cell type enhanced, 410.2 nCPM)
- PDLIM4: (group enriched, 13.9 nCPM)
- PDLIM5: (cell type enhanced, 737.0 nCPM)
- PDPN: (group enriched, 40.0 nCPM)
- PDZD2: (cell type enhanced, 2518.2 nCPM)
- PDZRN3: (cell type enhanced, 2398.4 nCPM)
- PFKFB2: (cell type enhanced, 176.6 nCPM)
- PGCKA1: (cell type enhanced, 134.1 nCPM)
- PHACTR2: (cell type enhanced, 1711.2 nCPM)
- PHKA1: (cell type enhanced, 151.3 nCPM)
- PIH1D2: (group enriched, 42.2 nCPM)
- PIP5K1B: (cell type enhanced, 2334.6 nCPM)
- PITPNM2: (cell type enhanced, 289.5 nCPM)
- PITX1: (cell type enriched, 8.2 nCPM)
- PKD1L2: (cell type enriched, 206.1 nCPM)
- PLA1A: (group enriched, 55.8 nCPM)
- PLA2G5: (cell type enhanced, 61.1 nCPM)
- PLAC9: (group enriched, 57.4 nCPM)
- PLBD1: (group enriched, 22.9 nCPM)
- PLD5: (cell type enhanced, 2105.2 nCPM)
- PLEKHA7: (group enriched, 484.7 nCPM)
- PLEKHG4B: (group enriched, 136.8 nCPM)
- PLIN5: (cell type enhanced, 29.8 nCPM)
- PLPP5: (cell type enhanced, 82.8 nCPM)
- PM20D1: (cell type enhanced, 12.9 nCPM)
- PNPLA3: (cell type enhanced, 29.9 nCPM)
- POPDC2: (cell type enhanced, 17.0 nCPM)
- POU2AF1: (group enriched, 244.6 nCPM)
- POU5F1B: (group enriched, 5.7 nCPM)
- PPARA: (cell type enhanced, 180.2 nCPM)
- PPARGC1A: (cell type enhanced, 725.3 nCPM)
- PPFIBP2 (PPFIB scaffold protein 2): (cell type enhanced, 176.1 nCPM)
- PPIL6: (group enriched, 153.8 nCPM)
- PPP1R1B (protein phosphatase 1 regulatory inhibitor subunit 1B): (group enriched, 220.2 nCPM)
- PPP1R1C: (cell type enriched, 140.3 nCPM)
- PPP1R42: (group enriched, 191.1 nCPM)
- PRAP1 (proline rich acidic protein 1): (cell type enhanced, 1.2 nCPM)
- PRDM16: (cell type enhanced, 612.6 nCPM)
- PRDM5 (PR/SET domain 5): (cell type enhanced, 247.4 nCPM)
- PRKCQ: (cell type enhanced, 245.3 nCPM)
- PRLR: (cell type enriched, 2839.2 nCPM)
- PRND (prion like protein doppel): (cell type enriched, 27.2 nCPM)
- PRODH: (group enriched, 9.4 nCPM)
- PROK2: (cell type enhanced, 3.2 nCPM)
- PROS1: (group enriched, 939.1 nCPM)
- PRR15L: (cell type enriched, 3.6 nCPM)
- PRRG4 (proline rich and Gla domain 4): (cell type enhanced, 11.5 nCPM)
- PRSS12: (cell type enhanced, 133.2 nCPM)
- PRSS16: (cell type enhanced, 3.2 nCPM)
- PRSS48: (cell type enhanced, 52.6 nCPM)
- PRSS8: (cell type enhanced, 1.6 nCPM)
- PTER: (group enriched, 47.3 nCPM)
- PTGER3: (cell type enhanced, 78.9 nCPM)
- PTK7: (cell type enhanced, 104.3 nCPM)
- PTPN14: (cell type enhanced, 211.6 nCPM)
- PXDN: (cell type enhanced, 128.9 nCPM)
- RAB11FIP1: (group enriched, 153.8 nCPM)
- RAB17: (cell type enriched, 68.7 nCPM)
- RAB36: (group enriched, 18.5 nCPM)
- RAB38: (cell type enhanced, 42.5 nCPM)
- RAB3IP: (cell type enhanced, 250.8 nCPM)
- RAG1 (recombination activating 1): (cell type enhanced, 6.8 nCPM)
- RAG2: (cell type enhanced, 4.9 nCPM)
- RAI14: (cell type enhanced, 191.5 nCPM)
- RAPSN: (cell type enhanced, 2.3 nCPM)
- RARRES2: (group enriched, 123.7 nCPM)
- RASEF: (cell type enhanced, 137.4 nCPM)
- RASSF3: (group enriched, 226.7 nCPM)
- RASSF6: (cell type enriched, 52.4 nCPM)
- RBBP8: (cell type enriched, 307.9 nCPM)
- RBM46: (cell type enhanced, 4.0 nCPM)
- RBM47: (group enriched, 1934.4 nCPM)
- RBP1: (cell type enhanced, 214.2 nCPM)
- RBPMS2: (group enriched, 20.3 nCPM)
- RDH10: (cell type enhanced, 45.5 nCPM)
- REM2 (RRAD and GEM like GTPase 2): (group enriched, 7.9 nCPM)
- REN: (cell type enhanced, 16.8 nCPM)
- REST: (cell type enhanced, 68.0 nCPM)
- RFLNB: (group enriched, 21.9 nCPM)
- RFX2: (group enriched, 364.9 nCPM)
- RGL3: (cell type enhanced, 52.0 nCPM)
- RGN: (cell type enhanced, 77.2 nCPM)
- RGPD3: (group enriched, 16.1 nCPM)
- RGR: (group enriched, 8.1 nCPM)
- RGS22: (group enriched, 148.9 nCPM)
- RGS9BP: (cell type enriched, 5.0 nCPM)
- RHOD: (cell type enhanced, 17.8 nCPM)
- RHPN2: (cell type enhanced, 54.0 nCPM)
- RIBC1 (RIB43A domain with coiled-coils 1): (group enriched, 8.5 nCPM)
- RIBC2: (group enriched, 41.2 nCPM)
- RIPK4: (group enriched, 2.4 nCPM)
- RLBP1 (retinaldehyde binding protein 1): (group enriched, 8.6 nCPM)
- RLN2: (cell type enhanced, 1.6 nCPM)
- RNF152: (group enriched, 534.1 nCPM)
- ROR1: (cell type enhanced, 587.9 nCPM)
- ROR2 (ROR family WNT receptor 2): (cell type enhanced, 1012.0 nCPM)
- RORC: (group enriched, 14.8 nCPM)
- RPE65: (group enriched, 17.4 nCPM)
- RPGR: (group enriched, 254.9 nCPM)
- RPL18A: (cell type enhanced, 293.1 nCPM)
- RRAD (RRAD, Ras related glycolysis inhibitor and calcium channel regulator): (group enriched, 24.7 nCPM)
- RSPH10B: (cell type enhanced, 3.4 nCPM)
- RSPH4A: (group enriched, 26.2 nCPM)
- RTL9: (cell type enhanced, 47.7 nCPM)
- SACK1F: (cell type enhanced, 2.0 nCPM)
- SATB2 (SATB homeobox 2): (group enriched, 419.4 nCPM)
- SAXO6: (cell type enhanced, 118.0 nCPM)
- SCGB1D2: (group enriched, 6.7 nCPM)
- SCGB3A1: (cell type enhanced, 2.6 nCPM)
- SCNN1A: (cell type enriched, 140.0 nCPM)
- SEPTIN10: (cell type enhanced, 242.5 nCPM)
- SEPTIN9: (cell type enhanced, 219.7 nCPM)
- SERF2: (cell type enhanced, 510.1 nCPM)
- SERINC4 (serine incorporator 4): (cell type enriched, 29.7 nCPM)
- SERPINB1: (group enriched, 19.8 nCPM)
- SERPIND1: (cell type enhanced, 13.3 nCPM)
- SERPINF1: (cell type enriched, 368.9 nCPM)
- SERPINF2: (cell type enhanced, 15.3 nCPM)
- SERPINI2: (group enriched, 201.7 nCPM)
- SFRP1 (secreted frizzled related protein 1): (group enriched, 530.5 nCPM)
- SFRP5: (group enriched, 19.1 nCPM)
- SFTPD: (cell type enhanced, 37.7 nCPM)
- SGK3: (cell type enhanced, 636.1 nCPM)
- SGMS2: (cell type enhanced, 214.4 nCPM)
- SH3D19: (cell type enhanced, 2515.4 nCPM)
- SHANK2: (cell type enhanced, 1205.9 nCPM)
- SHISA3: (group enriched, 3.0 nCPM)
- SINHCAF: (cell type enhanced, 117.3 nCPM)
- SIX3: (group enriched, 15.2 nCPM)
- SIX4: (cell type enhanced, 13.7 nCPM)
- SIX5: (group enriched, 9.0 nCPM)
- SLC13A4: (cell type enriched, 1560.9 nCPM)
- SLC15A1: (group enriched, 8.6 nCPM)
- SLC15A4: (cell type enhanced, 213.4 nCPM)
- SLC16A10: (cell type enhanced, 788.2 nCPM)
- SLC16A12: (group enriched, 500.0 nCPM)
- SLC16A6: (group enriched, 155.4 nCPM)
- SLC16A9: (group enriched, 162.3 nCPM)
- SLC19A2: (cell type enhanced, 94.6 nCPM)
- SLC20A2: (cell type enhanced, 1102.2 nCPM)
- SLC22A8: (cell type enriched, 119.6 nCPM)
- SLC24A4 (solute carrier family 24 member 4): (cell type enriched, 1029.6 nCPM)
- SLC28A3: (group enriched, 134.8 nCPM)
- SLC2A10: (cell type enhanced, 31.8 nCPM)
- SLC2A12: (cell type enriched, 843.7 nCPM)
- SLC2A2: (cell type enhanced, 3.6 nCPM)
- SLC34A2: (cell type enriched, 8.7 nCPM)
- SLC38A11: (group enriched, 1236.5 nCPM)
- SLC39A12: (cell type enriched, 1084.0 nCPM)
- SLC41A1: (cell type enhanced, 97.8 nCPM)
- SLC4A10: (cell type enhanced, 2639.3 nCPM)
- SLC4A2: (cell type enriched, 368.4 nCPM)
- SLC4A5: (group enriched, 372.0 nCPM)
- SLC5A3: (cell type enhanced, 8.0 nCPM)
- SLC5A5: (cell type enriched, 291.2 nCPM)
- SLC5A6 (solute carrier family 5 member 6): (group enriched, 40.1 nCPM)
- SLC6A16: (cell type enhanced, 121.9 nCPM)
- SLC6A20: (group enriched, 65.9 nCPM)
- SLCO1B1: (group enriched, 4.8 nCPM)
- SLCO1B3: (cell type enriched, 12.4 nCPM)
- SLCO1B3-SLCO1B7: (cell type enriched, 24.3 nCPM)
- SLCO1C1: (cell type enhanced, 545.3 nCPM)
- SLFN13: (group enriched, 32.1 nCPM)
- SMC6: (cell type enhanced, 496.3 nCPM)
- SMIM3: (group enriched, 40.2 nCPM)
- SMIM5: (group enriched, 23.3 nCPM)
- SMO (smoothened, frizzled class receptor): (group enriched, 29.2 nCPM)
- SNTB1: (cell type enhanced, 1039.1 nCPM)
- SOD3: (cell type enhanced, 197.5 nCPM)
- SPA17: (group enriched, 36.6 nCPM)
- SPAG1: (cell type enhanced, 281.0 nCPM)
- SPAG17: (group enriched, 606.0 nCPM)
- SPAG6: (group enriched, 187.3 nCPM)
- SPAG8 (sperm associated antigen 8): (group enriched, 166.8 nCPM)
- SPATA12: (cell type enhanced, 7.2 nCPM)
- SPATA13: (cell type enhanced, 535.8 nCPM)
- SPATA17: (group enriched, 448.7 nCPM)
- SPATA18: (group enriched, 71.4 nCPM)
- SPEF2 (sperm flagellar and cilia associated 2): (group enriched, 680.5 nCPM)
- SPMIP6: (group enriched, 93.3 nCPM)
- SPSB4: (cell type enhanced, 66.7 nCPM)
- SPTLC3: (group enriched, 45.9 nCPM)
- SRY: (group enriched, 3.9 nCPM)
- ST6GALNAC2: (group enriched, 69.3 nCPM)
- STEAP1B: (group enriched, 285.6 nCPM)
- STEAP3: (cell type enhanced, 22.2 nCPM)
- STIM2: (cell type enhanced, 1010.9 nCPM)
- STING1 (stimulator of interferon response cGAMP interactor 1): (group enriched, 39.6 nCPM)
- STK33 (serine/threonine kinase 33): (cell type enhanced, 1194.0 nCPM)
- STK39: (cell type enhanced, 1901.5 nCPM)
- STMND1: (cell type enhanced, 18.0 nCPM)
- STMP1 (short transmembrane mitochondrial protein 1): (cell type enriched, 393.3 nCPM)
- STOX1 (storkhead box 1): (group enriched, 300.5 nCPM)
- STRA8: (cell type enriched, 20.2 nCPM)
- STRIP2: (cell type enhanced, 644.9 nCPM)
- STXBP2: (group enriched, 8.2 nCPM)
- SULF1: (group enriched, 1156.8 nCPM)
- SULT1C2: (group enriched, 56.4 nCPM)
- SYNE2: (group enriched, 681.4 nCPM)
- SYNE3: (cell type enhanced, 66.3 nCPM)
- SYNE4: (group enriched, 7.7 nCPM)
- SYPL2: (cell type enhanced, 11.3 nCPM)
- SYTL3: (group enriched, 345.3 nCPM)
- TAB3: (cell type enriched, 187.3 nCPM)
- TAF4B: (cell type enhanced, 177.6 nCPM)
- TBC1D8B: (cell type enhanced, 99.8 nCPM)
- TBX4: (cell type enriched, 2.9 nCPM)
- TCEA3: (cell type enhanced, 35.7 nCPM)
- TCF7: (group enriched, 54.4 nCPM)
- TCF7L1: (group enriched, 153.1 nCPM)
- TCP11L2: (cell type enhanced, 160.6 nCPM)
- TEKT2: (group enriched, 9.2 nCPM)
- TENT5C: (group enriched, 57.5 nCPM)
- TEX11: (cell type enriched, 33.4 nCPM)
- TEX26: (group enriched, 55.3 nCPM)
- TEX52: (cell type enhanced, 3.7 nCPM)
- TFCP2L1: (cell type enriched, 207.8 nCPM)
- TGFBI: (group enriched, 21.6 nCPM)
- TGFBR2: (group enriched, 610.3 nCPM)
- TIMP3 (TIMP metallopeptidase inhibitor 3): (group enriched, 324.5 nCPM)
- TJP3: (cell type enriched, 24.5 nCPM)
- TMC5: (cell type enriched, 50.9 nCPM)
- TMCO4: (cell type enhanced, 94.8 nCPM)
- TMEM116: (cell type enriched, 263.6 nCPM)
- TMEM117 (transmembrane protein 117): (cell type enhanced, 1449.2 nCPM)
- TMEM139: (group enriched, 6.3 nCPM)
- TMEM200B (transmembrane protein 200B): (group enriched, 5.9 nCPM)
- TMEM232: (group enriched, 1117.6 nCPM)
- TMEM238: (cell type enhanced, 9.5 nCPM)
- TMEM260 (transmembrane protein 260): (cell type enhanced, 608.2 nCPM)
- TMEM45B: (cell type enhanced, 22.0 nCPM)
- TMEM72: (cell type enriched, 93.9 nCPM)
- TMEM98 (transmembrane protein 98): (group enriched, 140.4 nCPM)
- TMPRSS2: (cell type enriched, 6.5 nCPM)
- TNFAIP8: (cell type enhanced, 456.5 nCPM)
- TNFRSF10B: (cell type enhanced, 62.6 nCPM)
- TNMD (tenomodulin): (cell type enhanced, 2.3 nCPM)
- TNNC1: (cell type enhanced, 4.8 nCPM)
- TP73: (cell type enhanced, 24.1 nCPM)
- TPD52: (cell type enhanced, 370.6 nCPM)
- TPD52L1: (cell type enhanced, 591.8 nCPM)
- TPRG1: (cell type enhanced, 144.8 nCPM)
- TRAF5: (cell type enhanced, 159.8 nCPM)
- TREML4: (cell type enriched, 5.0 nCPM)
- TRMT9B: (cell type enriched, 4192.3 nCPM)
- TRPM3: (cell type enriched, 25353.9 nCPM)
- TRPV4: (cell type enriched, 456.4 nCPM)
- TSC22D1 (TSC22 domain family member 1): (cell type enhanced, 2145.4 nCPM)
- TSKU: (cell type enhanced, 19.7 nCPM)
- TSPAN10: (cell type enhanced, 5.6 nCPM)
- TSPAN4: (group enriched, 32.0 nCPM)
- TSPEAR: (cell type enhanced, 14.0 nCPM)
- TTC16: (group enriched, 3.9 nCPM)
- TTLL10: (group enriched, 23.9 nCPM)
- TTLL6 (tubulin tyrosine ligase like 6): (cell type enhanced, 26.4 nCPM)
- TTLL9: (group enriched, 246.0 nCPM)
- TTR: (cell type enriched, 40087.7 nCPM)
- TUBAL3: (group enriched, 8.9 nCPM)
- TYRP1: (cell type enriched, 38.6 nCPM)
- UAP1L1: (cell type enhanced, 33.6 nCPM)
- UBE2U (ubiquitin conjugating enzyme E2 U): (cell type enriched, 24.2 nCPM)
- UBXN10: (group enriched, 13.2 nCPM)
- UGT2A2: (cell type enriched, 7.4 nCPM)
- ULK4: (group enriched, 580.0 nCPM)
- UPK3B: (cell type enriched, 6.4 nCPM)
- VAT1L: (cell type enhanced, 1061.8 nCPM)
- VAV3: (cell type enhanced, 581.8 nCPM)
- VEPH1: (group enriched, 140.1 nCPM)
- VGLL3: (cell type enhanced, 49.2 nCPM)
- VSIG8 (V-set and immunoglobulin domain containing 8): (group enriched, 1.4 nCPM)
- VWA5B1: (group enriched, 173.2 nCPM)
- WDR49: (group enriched, 560.5 nCPM)
- WDR93: (group enriched, 54.0 nCPM)
- WFIKKN2: (cell type enriched, 21.4 nCPM)
- WHRN: (cell type enhanced, 179.6 nCPM)
- WNT11: (cell type enhanced, 5.3 nCPM)
- WNT9A: (group enriched, 56.4 nCPM)
- YAP1: (group enriched, 404.0 nCPM)
- ZBBX: (group enriched, 344.1 nCPM)
- ZBTB9: (cell type enhanced, 19.5 nCPM)
- ZIC5: (cell type enhanced, 53.1 nCPM)
- ZNF185: (cell type enhanced, 16.3 nCPM)
- ZNF19: (group enriched, 142.5 nCPM)
- ZNF474: (group enriched, 2.5 nCPM)
- ZNF491: (cell type enhanced, 36.2 nCPM)
- ZNF521: (cell type enhanced, 765.2 nCPM)
- ZNF648: (group enriched, 1.2 nCPM)
- ZYG11A: (cell type enhanced, 6.0 nCPM)
